Organism: Rattus norvegicus
Source: Rat Genome Database disease ontology annotations
Evidence codes: ISO sequence orthology

Genes annotated directly (10):
- Acvr1 (activin A receptor type 1): severity, ISO PMID:24331737
- Apex1 (apurinic/apyrimidinic endodeoxyribonuclease 1): susceptibility, ISO PMID:24619222
- Col4a2 (collagen type IV alpha 2 chain): severity, ISO PMID:24331737
- Erap1 (endoplasmic reticulum aminopeptidase 1): severity, ISO PMID:24331737
- Gpx3 (glutathione peroxidase 3): ISO PMID:8476834
- H19 (H19 imprinted maternally expressed transcript): severity, ISO PMID:24969494
- Lnpep (leucyl and cystinyl aminopeptidase): severity, ISO PMID:24331737
- Mir155 (microRNA 155): severity, ISO PMID:31487655
- Mir210 (microRNA 210): severity, ISO PMID:31487655; ISO PMID:33778218
- Rbp4 (retinol binding protein 4): severity, ISO PMID:19573524; ISO PMID:27279411; ISO PMID:31949674

Further genes annotated to more specific terms (6):
Ahsp, Erbb2, Cd40lg, Faslg, Fas, Adamts13

Disease: severe pre-eclampsia
A pre-eclampsia that has symptom at least one of the following: SBP of 160mm HG or higher or DPB of 110mm HG or higher on 2 occasions at least 6 hours apart, proteinuria more than 5g in a 24-hour collection, pulmonary edema or cyanosis, oliguria, persistent headaches, epigastric pain and/or impaired liver function, thrombocytopenia, oligohydramnios, decreased fetal growth or placental abruption.
Identifier: DOID:13129
Synonyms: antepartum severe pre-eclampsia; postpartum severe pre-eclampsia; severe preeclampsia; severe pre-eclampsia, with delivery
Parent terms: is a pre-eclampsia
Child terms with annotated genes: HELLP syndrome (6)
